Organism: Danio rerio
Source: Alliance of Genome Resources curated wild-type expression
Aspect: zebrafish anatomy

Genes expressed here (4):
- gja1b (gap junction protein alpha 1b): (Adult, immunohistochemistry) PMID:18406403
- chrd (chordin): (Hatching:Pec-fin, RNA in situ) PMID:23698351; (Hatching:Long-pec, RNA in situ) PMID:18590717
- nkx3-2 (NK3 homeobox 2): (Hatching:Long-pec, RNA in situ) PMID:18590717
- gdf5 (growth differentiation factor 5): (Larval:Protruding-mouth, RNA in situ) PMID:18590717

Further genes annotated to more specific terms (26):
bglap, irx7, prrx1a, gli1, wnt5b, fgfr1a, fgf20a, runx2a, fgfr1b, col1a1a, spp1, ptgdsb.1, foxq1a, gpc4, twist1b, scxa, wls, il11ra, fgfr2, omd, sparc, cyp26b1, col10a1a, prg4b, grem1a,
tcf12

Structure: joint
Anatomical cluster which consists of two or more adjacent bones or cartilages, which may be interconnected by various types of tissue.
Identifier: ZFA:0001596
Synonyms: joints
Parent terms: is a anatomical cluster; part of skeletal system
Child terms with annotated genes: synovial joint (7); fibrous joint (18); inter-coracoid joint (1); lepidotrichium joint (1); interhyal-hyosymplectic joint (1); Meckel's cartilage-palatoquadrate cartilage joint (2)
